negative regulation of glial cell differentiation (GO:0045686)
Mus musculus, miEAA, GO Annotations indirect mature

microRNAs (25):
- mmu-let-7a-5p
- mmu-let-7c-5p
- mmu-miR-1198-5p
- mmu-miR-125b-5p
- mmu-miR-129-5p
- mmu-miR-290a-5p
- mmu-miR-292a-5p
- mmu-miR-297b-3p
- mmu-miR-3074-5p
- mmu-miR-329-3p
- mmu-miR-362-3p
- mmu-miR-370-3p
- mmu-miR-376c-3p
- mmu-miR-383-5p
- mmu-miR-466a-3p
- mmu-miR-466d-3p
- mmu-miR-466e-3p
- mmu-miR-466f-3p
- mmu-miR-466m-3p
- mmu-miR-466o-3p
- mmu-miR-467f
- mmu-miR-467g
- mmu-miR-615-5p
- mmu-miR-669f-3p
- mmu-miR-717
